Transcription factor: ZNF214 (zinc finger protein 214)
Species: Homo sapiens
Database: ChEA3 tissue library, heart
Content: genes co-expressed with the factor in samples of this tissue

Co-expressed genes (300):
CCDC138, ZSCAN12, SMARCAD1, ZNF627, CTD-2561J22.2, DNA2, FANCB, SCML2, LGR4, BRIP1, ETNK1, MEX3C, ZNF443, ZNF681, CLCN5, PALS2, C4orf46, ARL5B, ZNF286A, ZIK1, EIF4B, NDC1, NUDT21, ZGRF1, MIB1,
CDC7, RBBP8, MIS18BP1, KLHL23, RAD54B, TRIM36, H1-3, ZNF92, MSH2, ZNF730, ZMYM1, CCDC15, ZNF124, USP1, PANK3, MSH6, BNIP3P17, H2AC7, ZNF732, MMP16, FBXO5, TOPBP1, VMA21, BAG4, RNF138,
ASPM, MSANTD3-TMEFF1, ZNF678, MBTD1, HS2ST1, NXPH2, NUP205, TIGD4, UBTD2, WDR35, KIF14, REST, KIF18A, TMPO, SUV39H2, ELMOD2, DCLRE1A, ZNF749, SIKE1, TTK, KIAA1586, TMSB15A, ZBTB34, RP11-255H23.2, FIGNL1,
N4BP2, PMS1, ZFP62, PLK4, LRP6, XRCC5, ADGRV1, ZNF644, COL25A1, NUP155, FZD3, HELLS, KIF20B, TIA1, EML4, FANCL, WNK3, RBM12, PPAT, RFX3, ZNF737, CEP162, H2BC9, CENPK, ZNF138,
HAUS1, RLF, WDCP, TOP2A, PLCH1, CDK14, FAM169A, TET1, SAXO6, RALGPS2, DEK, NUP160, ZNF334, WDR19, ETAA1, TXNDC16, ARL6, ZNF850, QSER1, HAUS6, LRP1B, ZNF180, PRTG, IPO5, PURG,
CCDC77, MPHOSPH9, KIF15, PYGO1, CCDC14, SCN11A, SELENOI, DYNC2H1, ARID2, CDK6, FANCI, TGFBR1, AASDH, WDR76, DHX40, E2F5, CPSF6, NUP58, SMAD5, DHX9, ZRANB3, TP53BP1, ZBTB33, BORA, ZNF184,
MTF2, SLC5A3, XPO1, ZNF107, TAF1B, RIMBP3C, APAF1, MEIS1, FAT3, ZBTB6, SLC16A9, LDAH, TIGD2, PRKDC, ZNF823, DEPDC1, ZNF606, CENPE, ZNF146, RBBP4, RADX, H2AC21, ZNF43, ECT2, MIS12,
SMC3, ZNF33B, ZMYM4, FANCD2, ZKSCAN4, ABHD17B, MASTL, FUBP1, DTL, CRACD, MIER3, LAMA1, ZNF614, DBF4, NCAPG, TCF20, RTKN2, CHEK1, H3C12, ZNF709, MCM10, ESCO1, ZNF518B, ZBTB24, ZNF473,
LPIN2, ZNF660, CKAP5, HNRNPA1, KDM6A, GEN1, GSTCD, MATR3, CEP57, KIAA0753, THAP12, ZNF300, PTPN13, ZSCAN9, HOXB1, TENM4, CCNJ, GMPS, TOP2B, DESI2, ZSCAN29, USP51, TRMT11, ADGRL2, STOX1,
LIX1, FLVCR1, CCNT2, IREB2, TFAM, ZNF195, KDM1A, ACVR2B, ESCO2, SOX11, SACK1B, CTNNB1, CIP2A, ZW10, ZNF616, SPATA7, ZNF254, STIL, INTS2, ZFYVE9, H1-6, CDC23, TMTC3, GREB1L, HNRNPR,
NUP62CL, BRCA2, PAQR8, TCF12, MANEA, SF3B1, CAND1, CDK1, CENPI, DDIAS, EEF1G, TNKS, POLD3, PELI2, H4C6, LRRC40, RBL1, RMI1, RFC5, ITGB3BP, LIN54, ARHGAP11A, SKIL, EZH2, SLC35B4,
C5, RPL6, THOC1, NEDD1, U2SURP, XRN2, ZNF551, SLC30A6, MCM8, RP11-313J2.1, ARHGAP42, CPSF3, FADS1, NONO, SLX4IP, ZNF594, DCC, CMTR2, MAPK8, PHF6, CSE1L, TACR3, DLGAP5, ANGEL2, ZFP82
